NEFM
Homo sapiens, miEAA, NPInter mature

microRNAs (40):
- hsa-miR-1225-3p
- hsa-miR-1231
- hsa-miR-125a-3p
- hsa-miR-125b-1-3p
- hsa-miR-1279
- hsa-miR-1323
- hsa-miR-144-3p
- hsa-miR-186-3p
- hsa-miR-195-3p
- hsa-miR-25-3p
- hsa-miR-3163
- hsa-miR-3184-5p
- hsa-miR-32-3p
- hsa-miR-320a-3p
- hsa-miR-320b
- hsa-miR-320c
- hsa-miR-320d
- hsa-miR-363-3p
- hsa-miR-367-3p
- hsa-miR-4319
- hsa-miR-4327
- hsa-miR-507
- hsa-miR-516b-3p
- hsa-miR-518c-3p
- hsa-miR-548a-5p
- hsa-miR-548b-3p
- hsa-miR-548c-3p
- hsa-miR-548d-3p
- hsa-miR-548h-5p
- hsa-miR-548i
- hsa-miR-548j-5p
- hsa-miR-548u
- hsa-miR-548w
- hsa-miR-557
- hsa-miR-559
- hsa-miR-586
- hsa-miR-654-3p
- hsa-miR-92a-1-5p
- hsa-miR-92b-3p
- hsa-miR-96-3p
